Organism: Drosophila melanogaster
Source: FlyBase phenotype annotations (phenotypic class, or the anatomical structure affected)

Genes whose perturbation gives this phenotype (20):
- Rab6 (Rab6): Rab6<Q71L.ninaE> PMID:9685396
- ninaE (neither inactivation nor afterpotential E): ninaE<hs.PK> PMID:9245510; ninaE<P37H> PMID:16049034; ninaE<ΔAsn196> PMID:10811808; 14 more
- oc (ocelliless): oc<uvi> PMID:12967559
- prom (prominin): prom<2> PMID:11782408
- ninaG (ninaG): ninaG<P330> PMID:15640158
- norpA (no receptor potential A): norpA<EE5> PMID:11086989
- Cnx99A (Calnexin 99A): Cnx99A<1> PMID:16423697
- mbl (muscleblind): mbl<E127> PMID:9334280; mbl<E2> PMID:9334280; mbl<2563> PMID:9334280; 2 more
- ben (bendless): ben<1> PMID:8182464; ben<1> PMID:8394720
- rdgA (retinal degeneration A): rdgA<unspecified> PMID:1569127
- rdgC (retinal degeneration C): rdgC<306> PMID:11086990
- ari-1 (ariadne 1): ari-1<3747> (somatic clone) PMID:10880484
- rdgB (retinal degeneration B): rdgB<su100> PMID:9927463; rdgB<T59E.ninaE> PMID:9334340; rdgB<9> PMID:9927463; 1 more
- Su(rdgB)116 (Su(rdgB)116): Su(rdgB)116<116> PMID:9927463
- cno (canoe): cno<mis1> PMID:10639730
- ktub (king tubby): ktub<115-4> (conditional) PMID:23228091
- rdgB::Rnor\Pitpna: rdgB::Rnor\Pitpna<ninaE.PM> PMID:9334340
- Lrpprc2 (Leucine-rich pentatricopeptide repeat containing 2): Lrpprc2<A> (adult stage, progressive, somatic clone, conditional) PMID:26176594; Lrpprc2<E> (adult stage, progressive, somatic clone, conditional) PMID:26176594
- ttk (tramtrack): ttk<1> PMID:8504931
- ort (ora transientless): ort<1> PMID:8885197; ort<1> PMID:2004416; ort<unspecified> PMID:1569127

Phenotype: rhabdomere R4
Any rhabdomere (FBbt:00004212) that is part of some photoreceptor cell R4 (FBbt:00004219).
Identifier: FBbt:00004220
Parent terms: is a rhabdomere of eye photoreceptor cell; part of photoreceptor cell R4
